# rectal hemorrhage

Organism: Mus musculus (genes given as human orthologs)
Source: Harmonizome dataset MPO Gene-Phenotype Associations
Set type: phenotype
Association: gene-phenotype associations from phenotyping studies of knockout mice
Measurement: association by various assays depending on phenotype

Genes (11):
APC, B3GNT6, FFAR2, IL2, MAP3K8, MUC2, MYD88, NLRP6, RUNX1T1, TLR2, TLR4

Link: http://www.informatics.jax.org/searches/Phat.cgi?id=MP:0003293
